Organism: Candida albicans SC5314
Source: Gene Ontology annotations
Aspect: molecular function
Evidence codes: IEA electronic annotation

Genes annotated directly (1):
- DFG10 (putative polyprenol reductase): enables, IEA

GO term: 3-oxo-5-alpha-steroid 4-dehydrogenase activity
Catalysis of the reaction: a 3-oxo-5-alpha-steroid + acceptor = a 3-oxo-delta(4)-steroid + reduced acceptor.
Identifier: GO:0003865
Parent terms: is a steroid dehydrogenase activity, acting on the CH-CH group of donors
